Set: DET1
Species: Homo sapiens
Database: Harmonizome dataset Pathway Commons Protein-Protein Interactions
Description: de-etiolated homolog 1 (Arabidopsis).  (NCBI Entrez Gene Database, 55070)
Link: http://www.ncbi.nlm.nih.gov/gene/55070
Set type: interacting protein
Association: protein-protein associations from low-throughput or high-throughput protein-protein interaction data
Measurement: association by data aggregation

Genes (18):
STIP1, PRMT5, NUDCD3, FKBP5, CUL4B, AARSD1, DDA1, HSPA4, CACYBP, RBX1, UBE2E3, HSP90AA1, COP1, HSP90AB1, DDB1, BAG2, UBE2E1, CUL4A
